Transcription factor: ZNF493 (zinc finger protein 493)
Species: Homo sapiens
Database: ChEA3 tissue library, brain
Content: genes co-expressed with the factor in samples of this tissue

Co-expressed genes (300):
TMEM212, FAM241A, KYNU, HLA-DQA1, SULT1B1, CFLAR, WDPCP, KPNA5, ADAMTSL3, FRK, RPAP2, CYP3A5, CCDC125, TMEM45A, FAM228B, TCAF2, ZC3H11D, NEDD4, ADAM32, KLRD1, TOGARAM2, TBC1D8B, BLOC1S6, NOPCHAP1, CYSLTR1,
FBXO15, MIPOL1, SHISA9, FSIP2, KIAA1328, CCDC144A, FCRL5, ANKRD36, XAF1, CFAP54, KCNE4, SPTLC3, ASTN2, ODF2L, CFAP69, REL, ASB3, ANKRD36B, ATP9B, HNRNPA1P54, SPP2, MYLK3, RASEF, SFT2D2, ATP10B,
HTN1, ANKRD36C, AP000769.1, B4GALNT2, MORC4, TMEM182, AL023806.1, REXO1L1P, ANKRD36BP2, ZNF471, GLB1L3, C4BPB, SOD2, CLN5, INTU, MAB21L3, CCDC122, ATXN3, ABCC9, ABCA6, POTEC, RP11-536C10.3, ACOT11, RPS6KA5, ZNF26,
SCART1, CCDC144BP, TBC1D32, ZSCAN30, C2orf92, TPH2, ABCA9, RP11-749H20.3, ZBTB20, WHAMMP3, TTN, PIAS2, MCF2L2, PARP15, SCAI, RP11-455G16.1, KCNK6, MPV17L, KLF8, GADL1, PGM5P2, BDP1, SPINK9, TIGD1, OLA1P3,
OPHN1, RP11-556G22.1, CCDC169, ZNF638, CCDC30, SLFN12L, PCDHA4, POU2AF1, GBP4, SMG1P1, TRAPPC3L, SPATA6L, DMD, ZNF37BP, FTO, SHPRH, RP11-47I22.4, MTND1P32, USP8, ELK4, DORIP1, ERVW-1, ORC4, SLC38A6, NUTM2HP,
GNPDA2, LINC02898, PLEKHA5, TPTE2P2, INO80C, WTIP, ARHGAP15, PHC3, EPPIN, OR52N3P, HTN3, CYB5R4, MAGI2, PCDH9, SZT2, LHFPL5, LRRC7, GSTO2, RP11-124L9.2, CACNA1D, TMC2, PEAK1, CSPG4P12, POLR2J3, ZNF37A,
RUFY2, GPR137C, NOS1, HELB, AKR1B15, PNPLA5, CPLANE1, STK3, SLITRK5, CSMD3, ZNF483, TNRC6B, UNC80, CCDC171, MCOLN3, SYNE1, CCDC88A, BMS1P1, MTRFR, BTBD10, MBD5, APOL4, CFAP251, AHI1, CENPC,
UBE3A, TPTEP1, CDKL1, DNAH6, DNAJC10, ANKRD20A5P, OPRPN, EML6, TTBK2, ZNF562, DMAC1P1, NKTR, RP11-307A17.2, SDCCAG8, SGK3, PCLO, ADGRB3, ZNF382, CHST12, UGGT2, AP002962.1, RP11-19G24.2, FLRT2, CCSER1, CCDC90B,
PCM1, NIBAN3, CCDC144CP, KCNH7, PNISR, DST, SLC16A7, EMX2, TAX1BP1, CNTNAP3B, OPRM1, IKZF3, C4orf36, SRD5A1, VPS13C, CD47, AC013268.3, CTD-2062F14.2, DNAH7, PCNX2, RYR2, NEK10, ZNF506, RPL39P29, ADGRD2,
DNTTIP2, PDGFA, RBM25, RP11-10O17.1, GXYLT1P3, EYS, GALR1, DPY19L2P1, CSMD1, CATSPER2, DDHD1, KCNV1, CAPS2, RP11-153M7.3, SERPINA10, ANKRD30B, ERC2, AGO3, NAV3, EFCAB6, GRIA2, GK5, NBEA, RP11-701H24.9, L2HGDH,
CCDC150, FMO5, ALPK1, PUS7L, AL138479.3, SCGB2A2, SLC25A16, ANKRD20A1, SP100, PPFIA2, PATE2, CDKL5, MUC20, ZNF519, SLC35A3, SMG1P3, CCDC180, HYDIN2, LRP1B, SYCP2, MGA, NF1, RP11-118G23.4, C2CD3, ASPA,
NTRK3, RYR3, GNRHR2, ABCA5, HLA-V, C4orf50, RNPC3, PDE6A, ANKRD26, GPR155, CCDC66, GCC2, HOOK3, ANKRD12, ANKRD20A3P, RP11-462B18.1, RIMS2, GOLGB1, PGAP1, CHD9, VPS13B, MROH7, HERC1, PGBD4, IQCJ
